Organism: Homo sapiens
Source: Harmonizome dataset TISSUES Text-mining Tissue Protein Expression Evidence Scores
Set type: tissue
Association: protein-tissue associations from automated text-mining of biomedical literature
Measurement: association by text-mining

Genes (121):
- PNMT (phenylethanolamine N-methyltransferase)
- FOS (Fos proto-oncogene, AP-1 transcription factor subunit)
- TH (tyrosine hydroxylase)
- AGTR1 (angiotensin II receptor type 1)
- DBH (dopamine beta-hydroxylase)
- EZR (ezrin)
- TAC1 (tachykinin precursor 1)
- ACE2 (angiotensin converting enzyme 2)
- SOD2 (superoxide dismutase 2)
- NPY (neuropeptide Y)
- SLC17A6 (solute carrier family 17 member 6)
- HCRTR1 (hypocretin receptor 1)
- P2RX6 (purinergic receptor P2X 6)
- PNOC (prepronociceptin)
- SMCO4 (single-pass membrane protein with coiled-coil domains 4)
- GPR18 (G protein-coupled receptor 18)
- FOSB (FosB proto-oncogene, AP-1 transcription factor subunit)
- GAD1 (glutamate decarboxylase 1)
- TRBC1 (T cell receptor beta constant 1)
- HTR1A (5-hydroxytryptamine receptor 1A)
- HCRT (hypocretin neuropeptide precursor)
- SLC17A8 (solute carrier family 17 member 8)
- UCHL1 (ubiquitin C-terminal hydrolase L1)
- ADORA1 (adenosine A1 receptor)
- DECR1 (2,4-dienoyl-CoA reductase 1)
- OPRL1 (opioid related nociceptin receptor 1)
- PENK (proenkephalin)
- KNG1 (kininogen 1)
- OPRM1 (opioid receptor mu 1)
- ACE (angiotensin I converting enzyme)
- NPB (neuropeptide B)
- AP1S1 (adaptor related protein complex 1 subunit sigma 1)
- CHRM4 (cholinergic receptor muscarinic 4)
- NOS3 (nitric oxide synthase 3)
- TACR1 (tachykinin receptor 1)
- DSCAM (DS cell adhesion molecule)
- CHAT (choline O-acetyltransferase)
- CNTN6 (contactin 6)
- REN (renin)
- NPS (neuropeptide S)
- GABBR1 (gamma-aminobutyric acid type B receptor subunit 1)
- PIK3CD (phosphatidylinositol-4,5-bisphosphate 3-kinase catalytic subunit delta)
- MAP3K3 (mitogen-activated protein kinase kinase kinase 3)
- P2RX2 (purinergic receptor P2X 2)
- CRH (corticotropin releasing hormone)
- NISCH (nischarin)
- GAD2 (glutamate decarboxylase 2)
- APLNR (apelin receptor)
- ADRA2A (adrenoceptor alpha 2A)
- EIF4G2 (eukaryotic translation initiation factor 4 gamma 2)
- MAPK3 (mitogen-activated protein kinase 3)
- P2RX1 (purinergic receptor P2X 1)
- AEN (apoptosis enhancing nuclease)
- PSMA1 (proteasome 20S subunit alpha 1)
- CLIP1 (CAP-Gly domain containing linker protein 1)
- HCRTR2 (hypocretin receptor 2)
- DUOX2 (dual oxidase 2)
- DUOX1 (dual oxidase 1)
- NTS (neurotensin)
- ADCYAP1 (adenylate cyclase activating polypeptide 1)
- ADM (adrenomedullin)
- CARTPT (CART prepropeptide)
- CHGA (chromogranin A)
- NPHS1 (NPHS1 adhesion molecule, nephrin)
- EXT1 (exostosin glycosyltransferase 1)
- DDC (dopa decarboxylase)
- CCNA2 (cyclin A2)
- SLC17A7 (solute carrier family 17 member 7)
- NPPA (natriuretic peptide A)
- NOL3 (nucleolar protein 3)
- UBC (ubiquitin C)
- DFFA (DNA fragmentation factor subunit alpha)
- AVP (arginine vasopressin)
- MAP2K6 (mitogen-activated protein kinase kinase 6)
- RPS27A (ribosomal protein S27a)
- JUN (Jun proto-oncogene, AP-1 transcription factor subunit)
- HMOX2 (heme oxygenase 2)
- KHK (ketohexokinase)
- BCHE (butyrylcholinesterase)
- POMC (proopiomelanocortin)
- GAL (galanin and GMAP prepropeptide)
- UBB (ubiquitin B)
- NR3C2 (nuclear receptor subfamily 3 group C member 2)
- P2RX3 (purinergic receptor P2X 3)
- UCP2 (uncoupling protein 2)
- CCK (cholecystokinin)
- NLN (neurolysin)
- HMOX1 (heme oxygenase 1)
- RPIA (ribose 5-phosphate isomerase A)
- NMU (neuromedin U)
- CNR1 (cannabinoid receptor 1)
- UTS2 (urotensin 2)
- EDNRA (endothelin receptor type A)
- CFD (complement factor D)
- TPH1 (tryptophan hydroxylase 1)
- ADORA2A (adenosine A2a receptor)
- KYNU (kynureninase)
- SUMO1 (small ubiquitin like modifier 1)
- GUCY2C (guanylate cyclase 2C)
- CHRM1 (cholinergic receptor muscarinic 1)
- NPR1 (natriuretic peptide receptor 1)
- EIF2AK3 (eukaryotic translation initiation factor 2 alpha kinase 3)
- EDN1 (endothelin 1)
- NFKBIZ (NFKB inhibitor zeta)
- AGT (angiotensinogen)
- GAPDH (glyceraldehyde-3-phosphate dehydrogenase)
- SST (somatostatin)
- ESR1 (estrogen receptor 1)
- GLB1 (galactosidase beta 1)
- CYP11B2 (cytochrome P450 family 11 subfamily B member 2)
- MC4R (melanocortin 4 receptor)
- CALB1 (calbindin 1)
- HTR3A (5-hydroxytryptamine receptor 3A)
- NRG1 (neuregulin 1)
- UCN (urocortin)
- BCO1 (beta-carotene oxygenase 1)
- TRH (thyrotropin releasing hormone)
- PIK3CB (phosphatidylinositol-4,5-bisphosphate 3-kinase catalytic subunit beta)
- SLC18A2 (solute carrier family 18 member A2)
- SNED1 (sushi, nidogen and EGF like domains 1)
- APBB1 (amyloid beta precursor protein binding family B member 1)

Set: rostral ventrolateral medulla
